Organism: Xenopus laevis
Source: Alliance of Genome Resources disease annotations
Evidence codes: IEA electronic annotation

Associated genes (1):
- afg3l2.L (AFG3-like AAA ATPase 2 L homeolog): implicated via orthology, IEA based on AFG3L2 (Hsa)

Disease: spastic ataxia 5
A spastic ataxia that is characterized by early onset of cerebellar ataxia, spasticity, oculomotor apraxia, dystonia and myoclonic epilepsy, has material basis in homozygous mutation in the AFG3L2 gene on chromosome 18p11.
Identifier: DOID:0050944
Synonyms: early-onset spastic ataxia-myoclonic epilepsy-neuropathy syndrome; spastic ataxia 5, autosomal recessive; SPAX5
Parent terms: is a autosomal recessive disease; is a spastic ataxia
